Gene list: herbimycin
Species: Homo sapiens
Database: Harmonizome dataset CTD Gene-Chemical Interactions
Description: A 19-membered macrocyle incorporating a benzoquinone ring and a lactam functionality. It is an ansamycin antibiotic that induces apoptosis and displays antitumour effects. (Chemical Entities of Biological Interest Ontology, CHEBI_5674)
Link: http://ctdbase.org/detail.go?type=chem&acc=C020754
Set type: chemical
Association: gene-chemical associations by manual literature curation
Measurement: association by literature curation

Genes (20):
IFNG ICAM1 VLDLR AHR STAT1 HMOX1 JUN TAC1 IL1B VEGFA TNF MAPK3 PARP1 CEBPA MAPK1 ACE NFKBIA CEBPB CACNA1H CYP1A1
